PD134137
Homo sapiens, Probes & Drugs

Targets (5):
- CCNE1 (cyclin E1): biochemical pActivity 6.38
- CDC7 (cell division cycle 7): biochemical pActivity 9.0
- CDK2 (cyclin dependent kinase 2): biochemical pActivity 6.38
- ROCK1 (Rho associated coiled-coil containing protein kinase 1): biochemical pActivity 7.66
- DBF4 (DBF4-CDC7 kinase regulatory subunit): biochemical pActivity 9.0
